autosomal dominant pseudohypoaldosteronism type 1
Homo sapiens, Alliance of Genome Resources disease annotations

A pseudohypoaldosteronism characterized by Salt wasting resulting from renal unresponsiveness to mineralocorticoids that has material basis in heterozygous mutation in the NR3C2 gene on chromosome 4q31.

Identifier: DOID:0060855
Synonyms: autosomal dominant PHA 1; PHA1A; pseudohypoaldosteronism, type I, autosomal dominant; pseudohypoaldosteronism, type I, dominant
Parent terms: is a autosomal dominant disease; is a pseudohypoaldosteronism
Evidence codes: IAGP association of genotype and phenotype; IEA electronic annotation

Associated genes (1):
- NR3C2 (nuclear receptor subfamily 3 group C member 2): implicated via orthology, IEA based on Nr3c2 (Mmu) | implicated, IAGP PMID:9662404; IAGP
